ectoderm (part 5 of 5)
Xenopus laevis, Alliance of Genome Resources curated wild-type expression

Primary germ layer that is the outer of the embryo's germ layers and gives rise to epidermis and neural tissue.

Identifier: XAO:0000001
Parent terms: is a primary germ layer

Genes expressed here, continued:
- ski.S: (NF stage 20, RNA in situ) PMID:23441061; (NF stage 25, RNA in situ) PMID:23441061; 2 more
- skida1.S: (NF stage 14 to 17, RNA in situ) PMID:16169285; (NF stage 20, RNA in situ) PMID:16169285; 3 more
- skp2.L: (NF stage 17, RNA in situ) PMID:18081928; (NF stage 13 to 14, RNA in situ) PMID:18081928; 2 more
- slc12a1.L: (NF stage 18, RNA in situ) PMID:15614783; (NF stage 22, RNA in situ) PMID:15614783
- slc16a1.S: (NF stage 15 to 20, RNA in situ) PMID:28634230; (NF stage 11.5 to 35/36, RNA in situ) PMID:15465491
- slc16a3.L: (NF stage 18, RNA in situ) PMID:15763213
- slc16a3.S: (NF stage 14, RNA in situ) PMID:16916602; (NF stage 11, RNA in situ) PMID:16916602
- slc17a7.L: (NF stage 39 to 40, RNA in situ) PMID:28863786
- slc18a1.S: (NF stage 35 and 36, RNA in situ) PMID:24598162
- slc19a1.L: (NF stage 20, RNA in situ) PMID:22096536; (NF stage 23, RNA in situ) PMID:22096536; 4 more
- slc20a1.L: (NF stage 28, RNA in situ) PMID:16531124; (NF stage 16, RNA in situ) PMID:16531124; 3 more
- slc24a5.L (solute carrier family 24 member 5 L homeolog): (NF stage 35 and 36, RNA in situ) PMID:28692664; (NF stage 29 and 30, RNA in situ) PMID:28692664; 1 more
- slc25a17.L: (NF stage 27, RNA in situ) PMID:24801179; (NF stage 13, RNA in situ) PMID:24801179; 3 more
- slc26a4.3.L: (NF stage 13 to 25, RNA in situ) PMID:21266406
- slc27a2.L: (NF stage 22, RNA in situ) PMID:15614783; (NF stage 18, RNA in situ) PMID:15614783
- slc27a3.L: (NF stage 18, RNA in situ) PMID:15614765
- slc2a1.L: (NF stage 9, RNA in situ) PMID:17486538
- slc2a3.L: (unspecified stage, RNA in situ) PMID:18492243
- slc43a2.L: (NF stage 24, RNA in situ) PMID:21069826; (NF stage 13 to 16, RNA in situ) PMID:21069826; 1 more
- slc4a1.L: (NF stage 15 to 24, RNA in situ) PMID:21266406
- slc5a8.L: (NF stage 28 to 33/34, RNA in situ) PMID:12915320; (NF stage 35 and 36, RNA in situ) PMID:18492243
- slc9a1.S: (NF stage 29 and 30, RNA in situ) PMID:18492243
- slit1.S: (NF stage 37 and 38, RNA in situ) PMID:15975939
- smad1.L: (NF stage 10, RNA in situ) PMID:8756281; (NF stage 15 to 26, RNA in situ) PMID:8756281; 2 more
- smad1.S: (NF stage 15 to 20, RNA in situ) PMID:28634230; (NF stage 26 to 32, RNA in situ) PMID:28634230
- smad10.S: (NF stage 20, RNA in situ) PMID:10207044; (NF stage 10, RNA in situ) PMID:10207044
- smad2.S: (NF stage 29 and 30 to 35/36, RNA in situ) PMID:20807570; (NF stage 15 to 20, RNA in situ) PMID:28634230; 3 more
- smad4.L: (NF stage 15 to 20, RNA in situ) PMID:28634230; (NF stage 10, RNA in situ) PMID:10207044; 1 more
- smad6.L: (NF stage 15, RNA in situ) PMID:9734784
- smarca4.S: (NF stage 16, RNA in situ) PMID:15576411; (NF stage 28, RNA in situ) PMID:16024661; 3 more
- smarca5.L: (NF stage 18, RNA in situ) PMID:16169710; (NF stage 33 and 34, RNA in situ) PMID:16169710
- smarca5.S: (NF stage 13 to 14, RNA in situ) PMID:16169710
- smarcc1.L: (NF stage 17 to 22, RNA in situ) PMID:12204251; (NF stage 23, RNA in situ) PMID:12204251
- smarce1.L: (NF stage 14, RNA in situ) PMID:12128220; (NF stage 10.5 to 12, RNA in situ) PMID:12128220
- smc2.L: (NF stage 18, RNA in situ) PMID:30087422
- smo.L: (NF stage 22, RNA in situ) PMID:22309705; (NF stage 41, RNA in situ) PMID:12620982; 3 more
- smoc1.L: (NF stage 17, RNA in situ) PMID:19414592; (NF stage 26, RNA in situ) PMID:27101391; 1 more
- smurf1.L (SMAD specific E3 ubiquitin protein ligase 1 L homeolog): (NF stage 14, RNA in situ) PMID:16973150; (NF stage 14, RNA in situ) PMID:23475958; 3 more
- smurf2.S (SMAD specific E3 ubiquitin protein ligase 2 S homeolog): (NF stage 16, RNA in situ) PMID:23475958; (NF stage 22 to 35/36, RNA in situ) PMID:22674516; 5 more
- snai1.S: (NF stage 20, RNA in situ) PMID:20047651; (NF stage 14, RNA in situ) PMID:23217707; 41 more
- snai2.L: (NF stage 23, RNA in situ) PMID:15857909; (NF stage 23, RNA in situ) PMID:18721802; 258 more
- snai2.S (snail family transcriptional repressor 2 S homeolog): (NF stage 16 to 17, RNA in situ) PMID:19718754; (NF stage 21, RNA in situ) PMID:18992330; 16 more
- snca.L (synuclein alpha L homeolog): (NF stage 23, RNA in situ) PMID:21761485
- sncb.L: (NF stage 23, RNA in situ) PMID:21761485; (NF stage 22, RNA in situ) PMID:21761485
- sncg.S: (NF stage 27, RNA in situ) PMID:26198637; (NF stage 22, RNA in situ) PMID:21761485; 1 more
- snd1.S: (NF stage 15 to 20, RNA in situ) PMID:28634230
- snrnp27.S: (NF stage 28, RNA in situ) PMID:15977180
- snrpe.L: (NF stage 18, RNA in situ) PMID:15893974
- snw1.S: (NF stage 18, RNA in situ) PMID:20103590; (NF stage 9, RNA in situ) PMID:20103590; 3 more
- snx27.L: (NF stage 18, RNA in situ) PMID:23722234
- sobp.L (sine oculis binding protein homolog L homeolog): (NF stage 16 to 18, RNA in situ) PMID:34414417
- socs3.L: (NF stage 10 to 20, RNA in situ) PMID:25403746
- sostdc1.S: (NF stage 20, RNA in situ) PMID:12900447; (NF stage 35 and 36, RNA in situ) PMID:12900447; 3 more
- sox1.L: (NF stage 14 to 15, RNA in situ) PMID:29086464
- sox1.S: (NF stage 15, RNA in situ) PMID:20962584
- sox10.L: (NF stage 23, RNA in situ) PMID:16028277; (NF stage 23, RNA in situ) PMID:18992330; 80 more
- sox11.L: (NF stage 17 to 18, RNA in situ) PMID:15525662; (NF stage 16 to 18, RNA in situ) PMID:30529252; 20 more
- sox12.S: (NF stage 20, RNA in situ) PMID:25286121; (NF stage 26 to 28, RNA in situ) PMID:25286121; 2 more
- sox15.L: (NF stage 14, RNA in situ) PMID:16525062; (NF stage 14, RNA in situ) PMID:17584734; 15 more
- sox17a.L: (NF stage 19, RNA in situ) PMID:22813747
- sox2.L: (NF stage 15 to 20, RNA in situ) PMID:28634230; (NF stage 15 to 20, RNA in situ) PMID:11804027; 221 more
- sox2.S: (NF stage 17, RNA in situ) PMID:28814648; (NF stage 17, RNA in situ) PMID:29549110; 51 more
- sox21.L: (NF stage 18, RNA in situ) PMID:27576864
- sox21.S: (NF stage 17, RNA in situ) PMID:18956331; (NF stage 15, RNA in situ) PMID:18956331
- sox3.L (SRY-box 3 L homeolog): (NF stage 17, RNA in situ) PMID:33500317; (NF stage 16, RNA in situ) PMID:22001922; 24 more
- sox3.S: (NF stage 15, RNA in situ) PMID:22448144; (NF stage 15, RNA in situ) PMID:16879817; 97 more
- sox4.L: (NF stage 14, RNA in situ) PMID:25286121; (NF stage 26 to 28, RNA in situ) PMID:25286121; 5 more
- sox5.L: (NF stage 18, RNA in situ) PMID:30071218
- sox5.S: (NF stage 29 and 30, RNA in situ) PMID:22764049; (NF stage 23, RNA in situ) PMID:22764049; 3 more
- sox7.L: (NF stage 40, RNA in situ) PMID:14678825; (NF stage 32, RNA in situ) PMID:28096217; 2 more
- sox8.L: (NF stage 25, RNA in situ) PMID:16943273; (NF stage 21, RNA in situ) PMID:16943273; 23 more
- sox9.L: (NF stage 14, RNA in situ) PMID:27940157; (NF stage 14, RNA in situ) PMID:30035713; 25 more
- sox9.S: (NF stage 37 and 38 to 41, RNA in situ) PMID:18956330; (NF stage 35 and 36 to 37/38, RNA in situ) PMID:25446275; 67 more
- sp5.S (Sp5 transcription factor S homeolog): (NF stage 16, RNA in situ) PMID:12049774; (NF stage 19, RNA in situ) PMID:22826267; 1 more
- sp5l.S: (NF stage 18, RNA in situ) PMID:11456444; (NF stage 13 to 15, RNA in situ) PMID:21069826; 2 more
- sp7.L: (NF stage 16, RNA in situ) PMID:19384961
- sp8.L: (NF stage 12.5, RNA in situ) PMID:29049289; (NF stage 14, RNA in situ) PMID:29049289
- sparc.S: (NF stage 33 and 34, RNA in situ) PMID:7848827; (NF stage 18, RNA in situ) PMID:7848827
- spdl1.L: (NF stage 18, RNA in situ) PMID:15893974
- spint2.S: (NF stage 29 and 30, RNA in situ) PMID:9831640
- spred2.L: (NF stage 32, RNA in situ) PMID:22196400
- spry1.L: (NF stage 32, RNA in situ) PMID:21062861
- spry2.S: (NF stage 37 and 38, RNA in situ) PMID:22185339; (NF stage 18 to 20, RNA in situ) PMID:21763769; 4 more
- spry3.S (sprouty RTK signaling antagonist 3 S homeolog): (NF stage 23, RNA in situ) PMID:21062861; (NF stage 15, RNA in situ) PMID:21062861
- spry4.L: (NF stage 32, RNA in situ) PMID:21062861
- sqstm1.L: (NF stage 14, RNA in situ) PMID:26754771
- src.S: (NF stage 16, RNA in situ) PMID:19123139
- srebf2.L: (NF stage 8 to 9, RNA in situ) PMID:24155242; (NF stage 14 to 18, RNA in situ) PMID:24155242; 1 more
- srrt.S: (NF stage 17, RNA in situ) PMID:18710660
- srsf1.L: (NF stage 18, RNA in situ) PMID:27396620
- srsf3.S: (NF stage 20, RNA in situ) PMID:18521943
- srsf7.L: (NF stage 15, RNA in situ) PMID:24715458; (NF stage 10.5, RNA in situ) PMID:24715458; 1 more
- ssbp2.L (single-stranded DNA binding protein 2 L homeolog): (NF stage 15, RNA in situ) PMID:37794075
- ssr3.S: (NF stage 14, RNA in situ) PMID:15968585
- st13.S: (NF stage 15 to 20, RNA in situ) PMID:28634230
- st8sia1.L: (NF stage 19, RNA in situ) PMID:18095347; (NF stage 22, RNA in situ) PMID:18095347; 2 more
- stat3.2.L: (NF stage 26 to 32, RNA in situ) PMID:28634230; (NF stage 15 to 20, RNA in situ) PMID:28634230
- stat5b.S: (NF stage 14 to 18, RNA in situ) PMID:11472851
- stim1.L (stromal interaction molecule 1 L homeolog): (NF stage 10.5, RNA in situ) PMID:22507908; (NF stage 20, RNA in situ) PMID:22507908
- stk3.S: (NF stage 29 and 30, RNA in situ) PMID:15893974
- stk4.S: (NF stage 18 to 28, RNA in situ) PMID:23873372
- stoml2.L: (NF stage 15 to 20, RNA in situ) PMID:28634230
- strap.L: (NF stage 26, RNA in situ) PMID:29781215; (NF stage 18, RNA in situ) PMID:29781215; 1 more
- sufu.L: (NF stage 12, RNA in situ) PMID:21839734; (NF stage 26, RNA in situ) PMID:21839734; 7 more
- sulf1.L (sulfatase 1 L homeolog): (NF stage 29 and 30 to 44, RNA in situ) PMID:18617162
- suz12.S: (NF stage 20, RNA in situ) PMID:19877271; (NF stage 27, RNA in situ) PMID:25617436; 7 more
- svop.L: (NF stage 19 to 32, RNA in situ) PMID:16217738
- sybu.L: (NF stage 16, RNA in situ) PMID:28096217
- syne2.L: (NF stage 13, RNA in situ) PMID:28663132
- syngr2.L: (NF stage 32, RNA in situ) PMID:22196400
- synj2bp.L: (NF stage 18, RNA in situ) PMID:15606486
- szl.L: (NF stage 29 and 30, RNA in situ) PMID:23213419; (NF stage 18, RNA in situ) PMID:23213419
- tab3.L: (NF stage 35 and 36, RNA in situ) PMID:12403722; (NF stage 20, RNA in situ) PMID:12403722
- tacc1.L: (NF stage 12.5 to 13, RNA in situ) PMID:27091726; (NF stage 13 to 21, RNA in situ) PMID:27091726
- tacc3.L: (NF stage 25, RNA in situ) PMID:31031646; (NF stage 16, RNA in situ) PMID:31031646; 2 more
- tacc3.S: (NF stage 24, RNA in situ) PMID:12204251
- tal1.S (T-cell acute lymphocytic leukemia 1 S homeolog): (NF stage 15, RNA in situ) PMID:9636076; (NF stage 16, RNA in situ) PMID:9636076
- tbc1d24.L: (NF stage 24, RNA in situ) PMID:30154457
- tbc1d31.L: (NF stage 10 to 20, RNA in situ) PMID:25403746
- tbx1.L: (NF stage 28, RNA in situ) PMID:27940157
- tbx1.S: (NF stage 15 to 22, RNA in situ) PMID:22434732; (NF stage 13, RNA in situ) PMID:22354841; 5 more
- tbx15.L: (NF stage 18, RNA in situ) PMID:27576864; (NF stage 24, RNA in situ) PMID:27576864; 1 more
- tbx2.L: (NF stage 21 to 22, RNA in situ) PMID:15223346; (NF stage 13, RNA in situ) PMID:27913219; 11 more
- tbx3.L: (NF stage 35 and 36 to 37/38, RNA in situ) PMID:25446275; (NF stage 17, RNA in situ) PMID:22564474; 4 more
- tbx4.L: (NF stage 54 to 56, RNA in situ) PMID:10704879
- tbx5.L: (NF stage 15 to 20, RNA in situ) PMID:19660447
- tbx5.S: (NF stage 25 to 26, RNA in situ) PMID:16477648
- tbx6.L: (NF stage 18, RNA in situ) PMID:27576864
- tbx6r.L: (NF stage 35 and 36, RNA in situ) PMID:17051478; (NF stage 29 and 30, RNA in situ) PMID:17051478
- tbxt.L: (NF stage 29 and 30 to 31, RNA in situ) PMID:33322741; (NF stage 13, RNA in situ) PMID:28654420
- tbxt.S: (NF stage 12, RNA in situ) PMID:12930779; (NF stage 10, RNA in situ) PMID:11025209; 6 more
- tcf15.L (transcription factor 15 L homeolog): (NF stage 28, RNA in situ) PMID:15602702
- tcf21.L: (NF stage 28 to 29/30, RNA in situ) PMID:15744669
- tcf3.L: (NF stage 18, RNA in situ) PMID:9739131; (NF stage 13, RNA in situ) PMID:24801179; 7 more
- tcf7.S: (NF stage 14, RNA in situ) PMID:24360906; (NF stage 32, RNA in situ) PMID:12711535; 1 more
- tcf7l1.L: (NF stage 14, RNA in situ) PMID:18687117; (NF stage 10.5, RNA in situ) PMID:18687117
- tcf7l2.L: (NF stage 14, RNA in situ) PMID:18687117; (NF stage 17, RNA in situ) PMID:18687117
- tcp1.L: (NF stage 13, RNA in situ) PMID:26009237
- tcp1.S: (NF stage 22 to 23, RNA in situ) PMID:26009237; (NF stage 35 and 36, RNA in situ) PMID:8901050; 2 more
- tdgf1.3.L: (NF stage 10 to 12, RNA in situ) PMID:16339189; (NF stage 12, RNA in situ) PMID:16339189
- tead1.S: (NF stage 17, RNA in situ) PMID:17939122; (NF stage 23, RNA in situ) PMID:17939122; 1 more
- tead2.S: (NF stage 37 and 38, RNA in situ) PMID:17939122; (NF stage 17, RNA in situ) PMID:17939122
- tekt2.S: (NF stage 17, RNA in situ) PMID:22177902
- tenm4.L: (NF stage 17, RNA in situ) PMID:24360906; (NF stage 21, RNA in situ) PMID:24360906; 1 more
- tent2.S: (NF stage 10 to 20, RNA in situ) PMID:25403746
- tent5a.L: (NF stage 15, RNA in situ) PMID:30291163
- tes.L: (NF stage 35 and 36, RNA in situ) PMID:16554046; (NF stage 18, RNA in situ) PMID:16554046; 2 more
- tf.L: (NF stage 33 and 34, RNA in situ) PMID:15977180; (NF stage 28, RNA in situ) PMID:15977180
- tf.S: (NF stage 32 to 33/34, RNA in situ) PMID:11335125
- tfap2a.L: (NF stage 14 to 18, RNA in situ) PMID:28663133; (NF stage 28, RNA in situ) PMID:18997112; 46 more
- tfap2a.S: (NF stage 14 to 25, RNA in situ) PMID:16414310
- tfap2c.S: (NF stage 14 to 25, RNA in situ) PMID:16414310
- tfap2e.L: (NF stage 25, RNA in situ) PMID:24616412; (NF stage 16, RNA in situ) PMID:24616412; 4 more
- tfcp2l1.L: (NF stage 22, RNA in situ) PMID:15614783; (NF stage 18 to 22, RNA in situ) PMID:15614783
- tgfb1.L: (NF stage 42, RNA in situ) PMID:10906463; (NF stage 35 and 36, RNA in situ) PMID:10906463
- tgfbi.L: (NF stage 28, RNA in situ) PMID:23246513; (NF stage 42, RNA in situ) PMID:23246513; 3 more
- tgif1.S (TGFB induced factor homeobox 1 S homeolog): (NF stage 10.5, RNA in situ) PMID:18816846; (NF stage 13, RNA in situ) PMID:18816846
- tgif2.L: (NF stage 17, RNA in situ) PMID:18094028
- th.S: (NF stage 18 to 23, RNA in situ) PMID:25786414; (NF stage 18 to 19, RNA in situ) PMID:25786414; 1 more
- thbs1.L: (NF stage 29 and 30 to 32, RNA in situ) PMID:9566958; (NF stage 40, RNA in situ) PMID:9566958; 2 more
- tia1.L: (NF stage 14, RNA in situ) PMID:16527256; (NF stage 24 to 27, RNA in situ) PMID:16527256
- tial1.L: (NF stage 24 to 27, RNA in situ) PMID:16527256
- tjp2.L: (NF stage 18, RNA in situ) PMID:16109038
- tk1.L (thymidine kinase 1 L homeolog): (NF stage 15 to 20, RNA in situ) PMID:28634230
- tle1.S: (NF stage 23, RNA in situ) PMID:20356955; (NF stage 28, RNA in situ) PMID:20356955; 3 more
- tle2.L: (NF stage 16, RNA in situ) PMID:20356955; (NF stage 17 to 23, RNA in situ) PMID:12204251
- tle4.S: (NF stage 32, RNA in situ) PMID:21089078; (NF stage 22 to 25, RNA in situ) PMID:10704855; 9 more
- tle5.S: (NF stage 22 to 32, RNA in situ) PMID:21089078; (NF stage 16, RNA in situ) PMID:20356955; 8 more
- tll2.L: (NF stage 18, RNA in situ) PMID:15614783
- tlx1.L: (NF stage 28, RNA in situ) PMID:27576864; (NF stage 24, RNA in situ) PMID:18627098; 1 more
- tlx3.L: (NF stage 28, RNA in situ) PMID:20581840; (NF stage 22, RNA in situ) PMID:20581840
- tlx3.S: (NF stage 24 to 25, RNA in situ) PMID:18191829; (NF stage 26, RNA in situ) PMID:18191829; 1 more
- tmco1.S: (NF stage 18, RNA in situ) PMID:19210784; (NF stage 12, RNA in situ) PMID:19210784
- tmeff1.S: (NF stage 14, RNA in situ) PMID:12618130; (NF stage 16 to 18, RNA in situ) PMID:12618130; 2 more
- tmem187.S: (NF stage 15, RNA in situ) PMID:12112470; (NF stage 15 to 32, RNA in situ) PMID:12112470
- tmem221.S: (NF stage 13 to 21, RNA in situ) PMID:20951346; (NF stage 10 to 12.5, RNA in situ) PMID:20951346
- tmem52.L: (NF stage 13, RNA in situ) PMID:11784032; (NF stage 14, RNA in situ) PMID:11784032
- tmem69.L: (NF stage 13 to 16, RNA in situ) PMID:21069826; (NF stage 10, RNA in situ) PMID:21069826; 1 more
- tmem79.L: (NF stage 10 to 11, RNA in situ) PMID:32924931; (NF stage 10, RNA in situ) PMID:32924931; 3 more
- tmem97.L: (NF stage 15 to 20, RNA in situ) PMID:28634230
- tmsb4x.L: (NF stage 20, RNA in situ) PMID:7955316; (NF stage 26, RNA in situ) PMID:7955316; 1 more
- tnc.L: (NF stage 32, RNA in situ) PMID:19389348
- tnfaip1.L: (NF stage 8 to 9, RNA in situ) PMID:24155242; (NF stage 14 to 18, RNA in situ) PMID:24155242; 2 more
- tnni3.L (troponin I3, cardiac type L homeolog): (NF stage 33 and 34, RNA in situ) PMID:9268569
- top1.L: (NF stage 15 to 20, RNA in situ) PMID:28634230
- top2a.L: (NF stage 15 to 20, RNA in situ) PMID:28634230
- tp53.L: (NF stage 15 to 20, RNA in situ) PMID:28634230
- tp53bp2.L: (NF stage 15 to 20, RNA in situ) PMID:28634230
- tp63.L: (NF stage 12 to 13, RNA in situ) PMID:22170861; (NF stage 17 to 18, RNA in situ) PMID:11287210; 6 more
- tpbg.S: (NF stage 24, RNA in situ) PMID:22100263; (NF stage 10, RNA in situ) PMID:22100263; 1 more
- tpmt.L (thiopurine S-methyltransferase L homeolog): (NF stage 26 to 32, RNA in situ) PMID:12112470
- tprkb.L: (NF stage 20 to 23, RNA in situ) PMID:34619372; (NF stage 9 to 13, RNA in situ) PMID:34619372
- tra2b.L: (NF stage 18, RNA in situ) PMID:25620705
- trabd2a.L: (NF stage 13, RNA in situ) PMID:22726442
- traf4.L: (NF stage 17, RNA in situ) PMID:19458200; (NF stage 32, RNA in situ) PMID:19458200; 3 more
- trhd.S (tumorhead S homeolog): (NF stage 17 to 23, RNA in situ) PMID:11546754; (NF stage 11 to 33/34, RNA in situ) PMID:25403746
- trib2.S: (NF stage 22, RNA in situ) PMID:15328008; (NF stage 10.5, RNA in situ) PMID:15328008; 2 more
- tril.L: (NF stage 10, RNA in situ) PMID:27633996; (NF stage 11, RNA in situ) PMID:27633996; 1 more
- trim7.S: (NF stage 18, RNA in situ) PMID:9524246; (NF stage 11 to 11.5, RNA in situ) PMID:9524246
- trio.L: (NF stage 37 and 38, RNA in situ) PMID:30844509; (NF stage 16, RNA in situ) PMID:30844509; 4 more
- triobp.L: (NF stage 11, RNA in situ) PMID:20503379; (NF stage 18, RNA in situ) PMID:20503379
- trpc1.L: (NF stage 8 to 10.5, RNA in situ) PMID:31690785; (NF stage 9 to 11.5, RNA in situ) PMID:31690785; 1 more
- trpc2.L: (NF stage 28, RNA in situ) PMID:18721802
- trpm6.L: (NF stage 17, RNA in situ) PMID:29142255
- trpm7.L: (NF stage 10, RNA in situ) PMID:21145885
- trpv4.L: (NF stage 29 and 30, RNA in situ) PMID:30326274
- tsc1.L: (NF stage 37 and 38, RNA in situ) PMID:24733901
- tsc2.L: (NF stage 37 and 38, RNA in situ) PMID:24733901
- tsc22d1.L: (NF stage 9 to 11, RNA in situ) PMID:15610143; (NF stage 9, RNA in situ) PMID:15610143; 1 more
- tsen54.L: (NF stage 11, RNA in situ) PMID:16916602
- tshz1.S: (NF stage 18, RNA in situ) PMID:22399680; (NF stage 33 and 34, RNA in situ) PMID:16916510; 6 more
- tsku.L: (NF stage 23, RNA in situ) PMID:16319115; (NF stage 26, RNA in situ) PMID:16319115; 1 more
- tspan3.S: (NF stage 32, RNA in situ) PMID:22940433; (NF stage 8, RNA in situ) PMID:22940433; 2 more
- tspan4.S: (NF stage 8, RNA in situ) PMID:22940433; (NF stage 25, RNA in situ) PMID:22940433; 2 more
- tspan7.L: (NF stage 11.5, RNA in situ) PMID:22940433; (NF stage 26, RNA in situ) PMID:22940433; 3 more
- ttyh3.S: (NF stage 25 to 26, RNA in situ) PMID:25541457; (NF stage 29 and 30 to 31, RNA in situ) PMID:25541457
- tuba1cl.3.L: (NF stage 13, RNA in situ) PMID:15763213
- tuba4a.L (tubulin alpha 4a L homeolog): (NF stage 15 to 16, RNA in situ) PMID:20534674; (NF stage 32, RNA in situ) PMID:19450574
- tubal3.S (tubulin alpha like 3 gene 1 S homeolog): (NF stage 14, RNA in situ) PMID:16916602
- tubb.L: (NF stage 20 to 22, RNA in situ) PMID:10559482
- tubb2b.L: (NF stage 26 to 31, RNA in situ) PMID:28947179; (NF stage 20, RNA in situ) PMID:29664133; 43 more
- tubb2b.S: (NF stage 13 to 21, RNA in situ) PMID:25448693; (NF stage 13 to 21, RNA in situ) PMID:11832243; 104 more
- twist1.L (twist family bHLH transcription factor 1 L homeolog): (NF stage 14 to 15, RNA in situ) PMID:29673042; (NF stage 22 to 24, RNA in situ) PMID:29038306; 64 more
- twist1.S: (NF stage 12 to 13, RNA in situ) PMID:8305705; (NF stage 17, RNA in situ) PMID:26198637; 90 more
- twsg2.S: (NF stage 33 and 34, RNA in situ) PMID:15005575
- txnrd3.L: (NF stage 12, RNA in situ) PMID:19210784; (NF stage 18, RNA in situ) PMID:19210784
- tyro3.L: (NF stage 11 to 11.5, RNA in situ) PMID:12034491
- ubb.L: (NF stage 15 to 17, RNA in situ) PMID:38388461
- ube2c.S: (NF stage 15 to 20, RNA in situ) PMID:28634230
- ubp1.L: (NF stage 13, RNA in situ) PMID:21266406; (NF stage 18 to 29/30, RNA in situ) PMID:21266406
- ubtf.L: (NF stage 25 to 26, RNA in situ) PMID:35041640; (NF stage 33 and 34, RNA in situ) PMID:35041640; 2 more
- uckl1.L: (NF stage 16, RNA in situ) PMID:21069826; (NF stage 10, RNA in situ) PMID:21069826
- ugcg.L: (NF stage 15 to 18, RNA in situ) PMID:18095347
- unc5b.L: (NF stage 9, RNA in situ) PMID:19492039; (NF stage 19, RNA in situ) PMID:12351179; 1 more
- uncx.S: (NF stage 10 to 20, RNA in situ) PMID:25403746
- upk2.S: (NF stage 11, RNA in situ) PMID:16916602; (NF stage 14, RNA in situ) PMID:16916602
- upk3a.L: (NF stage 11, RNA in situ) PMID:16916602; (NF stage 29 and 30, RNA in situ) PMID:9831640; 1 more
- urod.L: (NF stage 14 to 28, RNA in situ) PMID:19181189
- uros.L: (NF stage 14 to 28, RNA in situ) PMID:19181189
- usf1.S: (NF stage 33 and 34, RNA in situ) PMID:18585979; (NF stage 14 to 19, RNA in situ) PMID:18585979; 4 more
- usf2.S: (NF stage 10.5, RNA in situ) PMID:18585979; (NF stage 33 and 34, RNA in situ) PMID:18585979; 5 more
- usp39.L: (NF stage 15 to 20, RNA in situ) PMID:28634230
- usp7.S: (NF stage 15 to 20, RNA in situ) PMID:28634230
- utp15.L: (NF stage 15, RNA in situ) PMID:16281171; (NF stage 22, RNA in situ) PMID:16281171
- vamp2.S: (NF stage 13 to 35/36, RNA in situ) PMID:10964470; (NF stage 25, RNA in situ) PMID:15728676
- vangl2.L: (NF stage 10 to 10.5, RNA in situ) PMID:12074560
- vav2.S: (NF stage 15 to 20, RNA in situ) PMID:28634230
- vax1.L: (NF stage 13 to 14, RNA in situ) PMID:11118895
- vax1.S: (NF stage 16, RNA in situ) PMID:9636075; (NF stage 16 to 19, RNA in situ) PMID:9636075
- vax2.L: (NF stage 13 to 14, RNA in situ) PMID:11118895; (NF stage 18, RNA in situ) PMID:10485894
- vcan.L: (NF stage 33 and 34, RNA in situ) PMID:18486123; (NF stage 25, RNA in situ) PMID:19441056; 7 more
- ventx1.2.S: (NF stage 10.5, RNA in situ) PMID:18510931
- ventx2.2.L: (NF stage 19, RNA in situ) PMID:22826267; (NF stage 12, RNA in situ) PMID:15772136; 6 more
- ventx2.L: (NF stage 25, RNA in situ) PMID:8626010; (NF stage 16, RNA in situ) PMID:8626010; 5 more
- ventx2.S: (NF stage 29 and 30, RNA in situ) PMID:10330491
- vgll2.L: (NF stage 23 to 24, RNA in situ) PMID:19224982; (NF stage 24, RNA in situ) PMID:19224982; 3 more
- vgll3.L: (NF stage 13, RNA in situ) PMID:28870996; (NF stage 19, RNA in situ) PMID:28870996; 6 more
- vgll4.L: (NF stage 16, RNA in situ) PMID:20712000; (NF stage 17, RNA in situ) PMID:25354458; 9 more
- vill.S: (NF stage 15 to 17, RNA in situ) PMID:21069826; (NF stage 10 to 12.5, RNA in situ) PMID:21069826; 1 more
- vim.L: (NF stage 15 to 20, RNA in situ) PMID:28634230
- vsx1.L: (NF stage 31, RNA in situ) PMID:19059393
- vwc2l.2.L: (NF stage 18, RNA in situ) PMID:15614765; (NF stage 29 and 30, RNA in situ) PMID:15614765
- vxn.L: (NF stage 19, RNA in situ) PMID:29518376; (NF stage 25 to 27, RNA in situ) PMID:29518376; 2 more
- washc2c.L: (NF stage 10, RNA in situ) PMID:18094028
- wbp11.S: (NF stage 6.5, RNA in situ) PMID:25209246; (NF stage 22, RNA in situ) PMID:25209246
- wbp2nl.L: (NF stage 23 to 25, RNA in situ) PMID:24155242; (NF stage 8 to 9, RNA in situ) PMID:24155242; 2 more
- wif1.L: (NF stage 22 to 28, RNA in situ) PMID:28432217
- wls.L (wntless Wnt ligand secretion mediator L homeolog): (NF stage 9 to 32, RNA in situ) PMID:19223472
- wnt1.L: (NF stage 17 to 18, RNA in situ) PMID:18831968
- wnt10a.L: (NF stage 33 and 34, RNA in situ) PMID:17436276; (NF stage 25, RNA in situ) PMID:17436276; 1 more
- wnt10b.S: (NF stage 35 and 36, RNA in situ) PMID:22028899
- wnt11.S: (NF stage 26, RNA in situ) PMID:17240368; (NF stage 26 to 45, RNA in situ) PMID:15708567; 10 more
- wnt11b.L: (NF stage 10.5, RNA in situ) PMID:16274967; (NF stage 17, RNA in situ) PMID:20692252; 4 more
- wnt3a.S: (NF stage 12, RNA in situ) PMID:22399680; (NF stage 29 and 30, RNA in situ) PMID:9533951; 7 more
- wnt4.L: (NF stage 14, RNA in situ) PMID:19268445; (NF stage 23, RNA in situ) PMID:1425335; 2 more
- wnt5a.L: (NF stage 52, RNA in situ) PMID:18329638; (NF stage 28, RNA in situ) PMID:21663658; 8 more
- wnt5b.S: (NF stage 35 and 36, RNA in situ) PMID:22028899
- wnt6.S: (NF stage 6 (32-cell), RNA in situ) PMID:18224714; (NF stage 42, RNA in situ) PMID:18224714; 11 more
- wnt8a.L (Wnt family member 8A L homeolog): (NF stage 15, RNA in situ) PMID:15469841; (NF stage 13, RNA in situ) PMID:10433827; 11 more
- wnt9a.L: (NF stage 25, RNA in situ) PMID:22028899
- wnt9b.2.L: (NF stage 25, RNA in situ) PMID:22028899
- wtip.L: (NF stage 18, RNA in situ) PMID:27062996; (NF stage 17 to 18, RNA in situ) PMID:27062996
- xa-1.L: (NF stage 24 to 28, RNA in situ) PMID:8812135; (NF stage 26, RNA in situ) PMID:8787748; 7 more
- XB22041735.L: (NF stage 18 to 29/30, RNA in situ) PMID:9831640; (NF stage 20, RNA in situ) PMID:16278889
- XB22164556.L: (NF stage 29 and 30, RNA in situ) PMID:15763213
- XB5768883.L: (NF stage 11, RNA in situ) PMID:16916602; (NF stage 14, RNA in situ) PMID:16916602
- XB5850668.L: (NF stage 10 to 20, RNA in situ) PMID:25403746
- XB5904899.L: (NF stage 9, RNA in situ) PMID:18510931; (NF stage 10.5, RNA in situ) PMID:18510931
- XB5937757.L: (NF stage 35 and 36, RNA in situ) PMID:27002171; (NF stage 20 to 24, RNA in situ) PMID:27002171; 1 more
- xbp1.L: (NF stage 11, RNA in situ) PMID:33098302; (NF stage 10.5, RNA in situ) PMID:16278078; 2 more
- xepsin.L: (NF stage 15, RNA in situ) PMID:10525337
- xmc.S: (NF stage 10, RNA in situ) PMID:11900970; (NF stage 22, RNA in situ) PMID:11900970; 1 more
- xnf7.L (Nuclear factor 7 L homeolog): (NF stage 17, RNA in situ) PMID:8541218
- xpo1.S: (NF stage 15 to 20, RNA in situ) PMID:28634230
- xxylt1.S: (NF stage 11 to 14, RNA in situ) PMID:25403746; (NF stage 10 to 20, RNA in situ) PMID:25403746
- yes1.L: (NF stage 10 to 11, RNA in situ) PMID:19123139; (NF stage 16, RNA in situ) PMID:19123139
- ywhae.S: (NF stage 40, RNA in situ) PMID:16607644
- ywhag.L: (NF stage 40, RNA in situ) PMID:16607644
- ywhaq.S: (NF stage 40, RNA in situ) PMID:16607644
- ywhaz.S: (NF stage 40, RNA in situ) PMID:16607644
- yy1.L: (NF stage 15 to 20, RNA in situ) PMID:28634230
- zar1l.S: (NF stage 12, RNA in situ) PMID:19371384; (NF stage 8 to 12, RNA in situ) PMID:19371384; 1 more
- zbtb11.S: (NF stage 19 to 32, RNA in situ) PMID:12112470
- zbtb14.L: (NF stage 13 to 14, RNA in situ) PMID:29664133
- zbtb33.S: (NF stage 14, RNA in situ) PMID:19158185; (NF stage 37 and 38, RNA in situ) PMID:19158185; 3 more
- zc3h15.L: (NF stage 22, RNA in situ) PMID:15676025
- zc4h2.L: (NF stage 10.5, RNA in situ) PMID:28814648; (NF stage 17 to 18, RNA in situ) PMID:28814648
- zeb1.L: (NF stage 26 to 32, RNA in situ) PMID:28634230; (NF stage 13 to 44, RNA in situ) PMID:16518800; 2 more
- zeb2.L: (NF stage 28, RNA in situ) PMID:18182442; (NF stage 10.5, RNA in situ) PMID:10777695; 4 more
- zeb2.S: (NF stage 22, RNA in situ) PMID:10842070; (NF stage 29 and 30, RNA in situ) PMID:15893974; 13 more
- zfand3.S: (NF stage 11, RNA in situ) PMID:20503379; (NF stage 18, RNA in situ) PMID:20503379
- zfand6.S: (NF stage 16, RNA in situ) PMID:24623074; (NF stage 18, RNA in situ) PMID:24623074
- zfp36l1.L: (NF stage 19 to 20, RNA in situ) PMID:18418350
- zfp36l2.S: (NF stage 35 and 36, RNA in situ) PMID:23342169; (NF stage 28, RNA in situ) PMID:23342169; 1 more
- zfpm1.L: (NF stage 29 and 30, RNA in situ) PMID:10769228
- zic1.L: (NF stage 15, RNA in situ) PMID:29366801; (NF stage 15, RNA in situ) PMID:30002130; 20 more
- zic1.S: (NF stage 10.5 to 11, RNA in situ) PMID:22056782; (NF stage 15 to 17, RNA in situ) PMID:22096536; 43 more
- zic2.L: (NF stage 18, RNA in situ) PMID:27940157; (NF stage 18, RNA in situ) PMID:28663133; 25 more
- zic2.S: (NF stage 18, RNA in situ) PMID:27940157
- zic3.L: (NF stage 12, RNA in situ) PMID:27343897; (NF stage 11, RNA in situ) PMID:17141153; 2 more
- zic3.S (Zic family member 3 S homeolog): (NF stage 11.5, RNA in situ) PMID:16871625; (NF stage 20, RNA in situ) PMID:16214893; 13 more
- zic4.L (Zic family member 4 L homeolog): (NF stage 33 and 34, RNA in situ) PMID:16871625; (NF stage 26, RNA in situ) PMID:16871625; 2 more
- zic5.L (Zic family member 5 L homeolog): (NF stage 12 to 14, RNA in situ) PMID:29472839
- zic5.S: (NF stage 17, RNA in situ) PMID:16871635; (NF stage 11.5, RNA in situ) PMID:16871625; 8 more
- zmym2.L: (NF stage 20 to 21, RNA in situ) PMID:21089078
- znf326.S: (NF stage 17 to 23, RNA in situ) PMID:12204251
- znf367.L (zinc finger protein 367 L homeolog): (NF stage 27, RNA in situ) PMID:30087422
- znf423.L: (NF stage 16, RNA in situ) PMID:10660046; (NF stage 28, RNA in situ) PMID:20547764; 2 more
- znf451.L (zinc finger protein 451 L homeolog): (NF stage 10.5, RNA in situ) PMID:9831640
- znf703.L: (NF stage 13 to 21, RNA in situ) PMID:27091726; (NF stage 12.5 to 13, RNA in situ) PMID:27091726; 2 more
- znf703.S: (NF stage 16, RNA in situ) PMID:29086464; (NF stage 13, RNA in situ) PMID:29086464; 7 more
- znf706l.L: (NF stage 18, RNA in situ) PMID:19210784; (NF stage 12, RNA in situ) PMID:19210784
- znf750.L: (NF stage 22, RNA in situ) PMID:17174295; (NF stage 29 and 30, RNA in situ) PMID:17174295; 4 more
- znf750.S: (NF stage 11, RNA in situ) PMID:16916602; (NF stage 14, RNA in situ) PMID:16916602
- znrf3.L: (NF stage 15, RNA in situ) PMID:33149137
- zswim4.S: (NF stage 13 to 15, RNA in situ) PMID:27389986; (NF stage 16, RNA in situ) PMID:27389986; 2 more
- zyx.L: (NF stage 15, RNA in situ) PMID:23685334; (NF stage 13 to 21, RNA in situ) PMID:18297730; 1 more
